Circulating angiogenic cell, Peripheral blood
Homo sapiens, CellMarker 2.0

Papers: CD34+CD133+CD309+ circulating angiogenic cell level is reduced but positively related to hydroxychloroquine use in SLE patients-a case-control study and meta-regression analysis. Rheumatology (Oxford, England) 2020 (PMID 33369679)
Tissue: Peripheral blood
Condition: normal

Marker genes (3):
- CD34 (CD34 molecule): experiment (PMID 33369679)
- KDR (kinase insert domain receptor): reported as CD309; experiment (PMID 33369679)
- PROM1 (prominin 1): reported as CD133; experiment (PMID 33369679)
